# Hallucinations, Visual

Organism: Homo sapiens
Source: Enrichr library DisGeNET
Set type: genes associated with a disease
Resource: https://www.disgenet.org

Genes (12):
EPM2A GRN FIG4 DRD4 CACNA1A APOE HOMER1 DRD1 NHLRC1 SNCB CLN6 SNCA
